Clostridium difficile Toxin A (CD toxA)
Therapeutic Target Database, clinical trial target

Gene: CD toxA
Synonyms: Toxin A
EC number: EC 3.4.22.-
Function: Only after the enteral delivery of the enterotoxin A may the characteristic disease called pseudomembranous colitis be induced.

Drugs by highest clinical status
Phase 3: MK-3415A
